ZNF626 (zinc finger protein 626)
Homo sapiens, GTRD 20.06

Method: at least one ChIP-seq meta-cluster of the factor in the promoter, -1000 to +100 bp from the transcription start site

Bound genes (14):
- AC005546.1
- PSMB6 (proteasome 20S subunit beta 6)
- ISL2 (ISL LIM homeobox 2)
- NUFIP2 (nuclear FMR1 interacting protein 2)
- DAZAP1 (DAZ associated protein 1)
- FOXL1 (forkhead box L1)
- MBTD1 (mbt domain containing 1)
- AJ003147.2
- PPARG (peroxisome proliferator activated receptor gamma)
- ASF1A (anti-silencing function 1A histone chaperone)
- FAXDC2 (fatty acid hydroxylase domain containing 2)
- RACGAP1 (Rac GTPase activating protein 1)
- NUP85 (nucleoporin 85)
- ENSG00000224366
